Neurotoxicity syndromes
Homo sapiens, Enrichr library Rare Diseases GeneRIF ARCHS4 Predictions

Set type: genes associated with a disease
Resource: https://www.ncbi.nlm.nih.gov/gene/about-generif

Genes (200):
A1CF AADAC ABCB11 ABCB4 ABCC6 ABCG8 ABR ACOT12 ACOX2 ACSM2A ACSM2B ACSM5 ADH1A ADH1B ADH1C ADH4 ADH6 AFM AGXT AGXT2 AKR1C4 ALB ALDH1L1 ALDH2 ALDH4A1
AMBP ANG ANGPTL3 AOX1 APCS APOA5 APOC1 APOC2 APOC3 APOC4-APOC2 APOF APOH ARG1 ARHGEF10L ASGR2 ATP2B2 BAAT BHMT BHMT2 C1orf115 C2 C2orf72 C3 C3P1 C4A
C4B C4BPA C6 C8A C8B C9 CAMKK2 CES1 CFB CFH CFHR1 CFHR2 CFHR3 CFHR4 CFHR5 CPB2 CYP2A6 CYP2B6 CYP2C18 CYP2C8 CYP2C9 CYP2D6 CYP2E1 CYP4A11 CYP4A22
CYP4F2 CYP8B1 DAO DMGDH DNAJB2 DPYS EHHADH ENTPD5 EPHX1 F11 F12 F13B F2 F7 F9 FAIM2 FCN2 FGA FGB FGL1 FMO3 FTCD G6PC1 GAS7 GATM
GBP7 GCKR GJB1 GLYAT GLYATL1 GLYCTK GNMT GRINA GYS2 HABP2 HAO1 HAO2 HGD HGFAC HP HPD HPN HPR HPX HRG HSD17B6 INHBC ITIH1 ITIH4 KCNJ9
KNG1 LDHD LPA LYNX1 MAOB MASP2 MAT1A MBL2 MST1 MTARC2 MTND4P20 NAT2 NCS1 NDRG2 NGEF NR1H4 NR1I2 OGDHL ORM1 ORM2 OSGIN1 OTC PAH PC PCK1
PGLYRP2 PLG PLGLB2 PON1 POR PROC PRODH2 RGN RP4-608O15.3 RP5-966M1.6 SAA4 SDS SEC16B SELENOP SERPINA1 SERPINA10 SERPINA4 SERPINC1 SERPINF2 SIRPA SLC10A1 SLC12A5 SLC22A1 SLC22A7 SLC25A18
SLC25A47 SLC28A1 SLC2A2 SLC38A3 SLC6A1 SLCO1B1 TAT TDO2 TEF TF TMEM176A TMPRSS6 TMT1A TOLLIP TPPP UGT1A3 UGT1A4 UGT1A9 UGT2B10 UGT2B15 UGT2B4 UGT2B7 UROC1 VTN WBP2
